# GO0003383 apical constriction

Organism: Rattus norvegicus
Source: miEAA, miRWalk GO mature

microRNAs (1):
- rno-miR-494-3p
